columnar/cuboidal epithelial cell differentiation (GO:0002065)
Mus musculus, miEAA, GO Annotations indirect mature

microRNAs (4):
- mmu-miR-329-3p
- mmu-miR-466f-3p
- mmu-miR-362-3p
- mmu-miR-466i-3p
